Organism: Homo sapiens
Source: Enrichr library Cancer Cell Line Encyclopedia
Set type: genes highly expressed in a cancer cell line relative to other lines
Resource: https://portals.broadinstitute.org/ccle/home

Genes (106):
- SLC6A1 (solute carrier family 6 member 1)
- ITGB6 (integrin subunit beta 6)
- LHX1 (LIM homeobox 1)
- VCAM1 (vascular cell adhesion molecule 1)
- COL4A4 (collagen type IV alpha 4 chain)
- GH1 (growth hormone 1)
- LOC100652994
- PRKN (parkin RBR E3 ubiquitin protein ligase)
- TCF24 (transcription factor 24)
- CDH6 (cadherin 6)
- LEFTY2 (left-right determination factor 2)
- ARMH4 (armadillo like helical domain containing 4)
- DCDC2 (doublecortin domain containing 2)
- MEOX2 (mesenchyme homeobox 2)
- CAPN6 (calpain 6)
- RAPGEF3 (Rap guanine nucleotide exchange factor 3)
- PDGFB (platelet derived growth factor subunit B)
- CLDN16 (claudin 16)
- SLN (sarcolipin)
- SOX17 (SRY-box transcription factor 17)
- CPNE8 (copine 8)
- LRRC32 (leucine rich repeat containing 32)
- HMGCLL1 (3-hydroxy-3-methylglutaryl-CoA lyase like 1)
- CSH2 (chorionic somatomammotropin hormone 2)
- WNT2B (Wnt family member 2B)
- SPON1 (spondin 1)
- CXCL6 (C-X-C motif chemokine ligand 6)
- WNT7A (Wnt family member 7A)
- LEFTY1 (left-right determination factor 1)
- ADGRB3 (adhesion G protein-coupled receptor B3)
- LINC00470 (long independently transcribed non-coding RNA 470)
- PRRC1 (proline rich coiled-coil 1)
- PF4V1 (platelet factor 4 variant 1)
- NEURL3 (neuralized E3 ubiquitin protein ligase 3)
- ANGPTL7 (angiopoietin like 7)
- TBX21 (T-box transcription factor 21)
- PPME1 (protein phosphatase methylesterase 1)
- BMF (Bcl2 modifying factor)
- SULT1C4 (sulfotransferase family 1C member 4)
- GJA8 (gap junction protein alpha 8)
- CYS1 (cystin 1)
- MYL10 (myosin light chain 10)
- RARRES2 (retinoic acid receptor responder 2)
- VTCN1 (V-set domain containing T cell activation inhibitor 1)
- COL11A1 (collagen type XI alpha 1 chain)
- MACROD2 (mono-ADP ribosylhydrolase 2)
- NLRP5 (NLR family pyrin domain containing 5)
- NKAIN4 (sodium/potassium transporting ATPase interacting 4)
- CYP1A2 (cytochrome P450 family 1 subfamily A member 2)
- RXFP1 (relaxin family peptide receptor 1)
- UGT3A1 (UDP glycosyltransferase family 3 member A1)
- SLC6A6 (solute carrier family 6 member 6)
- COL26A1 (collagen type XXVI alpha 1 chain)
- CLDN6 (claudin 6)
- ZNF529 (zinc finger protein 529)
- KLF8 (KLF transcription factor 8)
- FOXS1 (forkhead box S1)
- CLSTN2 (calsyntenin 2)
- KISS1 (KiSS-1 metastasis suppressor)
- XK (X-linked Kx blood group antigen, Kell and VPS13A binding protein)
- MAB21L3 (mab-21 like 3)
- CSHL1 (chorionic somatomammotropin hormone like 1)
- GPR143 (G protein-coupled receptor 143)
- NOX4 (NADPH oxidase 4)
- CLEC4E (C-type lectin domain family 4 member E)
- SPATA17 (spermatogenesis associated 17)
- SLC6A12 (solute carrier family 6 member 12)
- MMP7 (matrix metallopeptidase 7)
- LOC642852
- NIPAL4 (NIPA like domain containing 4)
- DCAF12L1 (DDB1 and CUL4 associated factor 12 like 1)
- ZFHX4 (zinc finger homeobox 4)
- SLC12A3 (solute carrier family 12 member 3)
- ZNF423 (zinc finger protein 423)
- TMEM178A (transmembrane protein 178A)
- LOC100506930
- CSH1 (chorionic somatomammotropin hormone 1)
- MYL1 (myosin light chain 1)
- KCNJ16 (potassium inwardly rectifying channel subfamily J member 16)
- LOC100505727
- CPM (carboxypeptidase M)
- DRC11 (dynein regulatory complex subunit 11)
- SSC4D (scavenger receptor cysteine rich family member with 4 domains)
- AFDN-DT (AFDN divergent transcript)
- FILIP1 (filamin A interacting protein 1)
- LOC100507487
- THSD7B (thrombospondin type 1 domain containing 7B)
- FLJ21369
- SLCO2A1 (solute carrier organic anion transporter family member 2A1)
- GH2 (growth hormone 2)
- PAGE4 (PAGE family member 4)
- HOXA2 (homeobox A2)
- LTB (lymphotoxin beta)
- ITGB3 (integrin subunit beta 3)
- FLJ16779 (uncharacterized LOC100192386)
- FGF18 (fibroblast growth factor 18)
- LOC100132735
- CCNYL2 (cyclin Y like 2 (pseudogene))
- HAPLN1 (hyaluronan and proteoglycan link protein 1)
- MNMIP1 (manchette microtubule inner protein 1)
- DIRAS2 (DIRAS family GTPase 2)
- COLEC12 (collectin subfamily member 12)
- EGOT (eosinophil granule ontogeny transcript)
- GPC4 (glypican 4)
- LPAR4 (lysophosphatidic acid receptor 4)
- MATN3 (matrilin 3)

Gene list: SNU1077 ENDOMETRIUM
